Organism: Drosophila melanogaster
Source: Gene Ontology annotations
Aspect: molecular function
Evidence codes: IBA biological aspect of ancestor; IDA direct assay; IEA electronic annotation; IKR key residues; ISM sequence model

Genes annotated directly (8):
- Nep5 (Neprilysin 5): enables, IEA; ISM PMID:24395329
- Nep1 (Neprilysin 1): enables, IEA; ISM PMID:24395329
- Acer (Angiotensin-converting enzyme-related): enables, IEA; IBA
- Ance (Angiotensin converting enzyme): enables, IDA PMID:12633854; IEA; IBA
- Nep4 (Neprilysin 4): enables, IEA; ISM PMID:24395329
- Nep3 (Neprilysin 3): enables, IEA; ISM PMID:24395329
- Ide (Insulin degrading metalloproteinase): enables, IDA PMID:2126597; IDA PMID:2659071; IDA PMID:3139025; IEA
- Nep2 (Neprilysin 2): enables, IEA; ISM PMID:24395329

Genes annotated directly: enables, IEA (54):
- CG10280 (uncharacterized protein)
- CG6696 (uncharacterized protein)
- Nepl18 (Neprilysin-like 18)
- Ance-3 (Ance-3)
- CG11951 (uncharacterized protein)
- AdamTS-A
- superdeath (Suppressor of ER stress-induced death)
- CG32473 (uncharacterized protein)
- CG4467 (uncharacterized protein)
- Mmp1 (Matrix metalloproteinase 1)
- CG5849 (uncharacterized protein)
- CG31198 (uncharacterized protein)
- CG15254 (uncharacterized protein)
- Nepl15 (Neprilysin-like 15)
- CG6763 (uncharacterized protein)
- CG46339 (uncharacterized protein)
- AdamTS-B
- Nepl5 (Neprilysin-like 5)
- Nepl4 (Neprilysin-like 4)
- Kul (Kuzbanian-like)
- CG7631 (uncharacterized protein)
- Semp1 (Seminal metalloprotease-1)
- Tace (tace)
- CG5715 (uncharacterized protein)
- CG42335 (uncharacterized protein)
- CG3502 (uncharacterized protein)
- CG31343 (uncharacterized protein)
- Meltrin (meltrin)
- Nep7 (Neprilysin 7)
- CG15255 (uncharacterized protein)
- CG31445 (uncharacterized protein)
- Nepl21 (Neprilysin-like 21)
- tld (tolloid)
- CG7653 (uncharacterized protein)
- stl (stall)
- CG8774 (uncharacterized protein)
- sona (sol narae)
- CG8773 (uncharacterized protein)
- Nepl16 (Neprilysin-like 16)
- kuz (kuzbanian)
- CG31233 (uncharacterized protein)
- frma (fra mauro)
- CG6974 (uncharacterized protein)
- Nep6 (Neprilysin 6)
- Psa (Puromycin sensitive aminopeptidase)
- CG7791 (uncharacterized protein)
- Mmp2 (Matrix metalloproteinase 2)
- SP1029 (SP1029)
- CG10602 (uncharacterized protein)
- Nepl19 (Neprilysin-like 19)
- CG15253 (uncharacterized protein)
- CG11865 (uncharacterized protein)
- tok (tolkin)
- ste24a (prenyl protease type I)

Shown not to apply (5):
- CSN6 (COP9 signalosome subunit 6): enables, IKR PMID:22575649
- Ance-3 : enables, IKR PMID:10913309
- Ance-4 (Ance-4): enables, IKR PMID:10913309
- Ance-2 (Ance-2): enables, IKR PMID:10913309
- Ance-5 (Ance-5): enables, IKR PMID:10913309

Further genes annotated to more specific terms (68):
CG4408 Dip-C CG44837 CG8562 CG6154 CG7573 CG3108 CG3107 Cndp2 CG13160 CG9416 UQCR-C1 mh CG5188 Nna1 Sras CG2224 CG14820 CG32454 CG5131 CG8539 CG32379 Rpn11 CG12374 CG30047
CG10588 CG10051 CG8728 DppIII CSN5 ApepP CG33012 und Nrd1 CG31019 CG10062 Invadolysin CG8564 CG8563 CG13630 Afg3l2 CG9581 CG17633 grsm YME1L CG4751 CG11961 CG42750 eIF3f2 CG30049
Spg7 CG10081 eIF3f1 CG7025 CG4017 ste24b ste24c CG10073 CG8560 CG3097 CG18585 CG2915 S2P eIF3h CG18417 CG30043 svr CG4678

GO term: metallopeptidase activity
Catalysis of the hydrolysis of peptide bonds by a mechanism in which water acts as a nucleophile, one or two metal ions hold the water molecule in place, and charged amino acid side chains are ligands for the metal ions.
Identifier: GO:0008237
Parent terms: is a peptidase activity
Child terms with annotated genes: metalloendopeptidase activity (58); metalloexopeptidase activity (60); metal-dependent deubiquitinase activity (7); metal-dependent deNEDDylase activity (1)
